Organism: Homo sapiens
Source: Enrichr library BioPlex 2017
Set type: proteins that physically interact with the named protein or belong to its complex
Resource: http://bioplex.hms.harvard.edu/

Genes (10):
CDK5R1 SNRNP27 FANCB FAAP100 ZNF277 C11orf65 FGB MBD5 OIP5 GTF2E2

Gene set: UBE2T
